Leukemia Myeloid
Homo sapiens, miEAA, miRWalk Diseases mature

microRNAs (27):
- hsa-miR-101-3p
- hsa-miR-107
- hsa-miR-10a-5p
- hsa-miR-124-3p
- hsa-miR-125a-5p
- hsa-miR-126-3p
- hsa-miR-130a-3p
- hsa-miR-135b-5p
- hsa-miR-155-5p
- hsa-miR-15a-5p
- hsa-miR-181b-5p
- hsa-miR-200a-3p
- hsa-miR-204-5p
- hsa-miR-21-5p
- hsa-miR-22-3p
- hsa-miR-223-3p
- hsa-miR-24-3p
- hsa-miR-29a-3p
- hsa-miR-29b-3p
- hsa-miR-30a-5p
- hsa-miR-320a-3p
- hsa-miR-34a-5p
- hsa-miR-34b-5p
- hsa-miR-424-5p
- hsa-miR-503-5p
- hsa-miR-569
- hsa-miR-9-5p
